# epilepsy, progressive myoclonic, 1B

Organism: Homo sapiens
Source: GenCC gene-disease validity submissions

Genes (1):
- PRICKLE1 (prickle planar cell polarity protein 1): strong (autosomal recessive, Labcorp Genetics (formerly Invitae)) PMID:18976727; limited (autosomal recessive, PanelApp Australia) PMID:26727662 PMID:29790814

Identifier: MONDO:0012904
